GO term: CD40 signaling pathway
Species: Xenopus laevis
Database: Gene Ontology annotations
Description: The series of molecular signals initiated by the binding of the cell surface receptor CD40 to one of its physiological ligands, and ending with the regulation of a downstream cellular process, e.g. transcription.
Identifier: GO:0023035
Synonyms: CD40 signalling pathway
Parent terms: is a cell surface receptor signaling pathway
Aspect: biological process
Evidence codes: IEA electronic annotation

Genes annotated directly (3):
- cd40.L (CD40 molecule, TNF receptor superfamily member 5 L homeolog): acts upstream of or within, IEA
- cd40.S (CD40 molecule, TNF receptor superfamily member 5 S homeolog): acts upstream of or within, IEA
- tnfrsf11a.L (tumor necrosis factor receptor superfamily member 11a L homeolog): acts upstream of or within, IEA
